Set: exercise
Species: Homo sapiens
Database: Harmonizome dataset GeneRIF Biological Term Annotations
Description: Activity that requires physical or mental exertion, especially when performed to develop or maintain fitness. (Experimental Factor Ontology, EFO_0000483)
Set type: biological term
Association: gene-biological term associations from literature-supported statements describing functions of genes
Measurement: association by literature curation

Genes (328):
LEPR, CCR2, TGFB1I1, PDK4, MT-TK, OGG1, NFKB1, SMURF1, PTGDS, MEF2A, APOA5, YWHAQ, CKM, CETP, CD28, PEX6, LCT, KDR, CYP2C9, NUCB2, ANGPTL4, MAPK1, PLAT, ADM, GYS1,
FAAH, RPS6KA1, MSTN, VIP, KCNE1, PRKAA1, CAMP, ESR1, COMT, PRP4K, NEWENTRY, TBC1D1, IL18, FNDC5, RARRES2, NPPA, CAPN3, H4C1, CAMK2A, SPARC, CD34, TERT, PPARD, RELA, HIF1A,
FLT1, FSTL3, NDUFB6, DEFA1, IL15, INSR, DMD, GHRL, GABRG3, LYVE1, AGRP, PRKCA, B2M, PPARG, CRP, STAT3, SCN5A, AHSG, S100B, ADRB1, SERPINE1, TNFRSF1A, ADRA2B, SLC2A4, HNRNPR,
PLA2G7, LIPE, APOB, ACE, IL36G, BMPR2, DNAJB2, ACP5, HSPB1, SCNN1A, F2, TRIM63, DUSP1, EDN1, VWF, RPS6KB1, CCR5, GNAS, AVPR2, CAPZA1, IGFBP3, IL2, JAK2, THADA, IL10,
INS, RYR2, GSTM1, FBXO32, AMPD1, TLR2, KCNH2, IL1B, EIF5A, SCGB1A1, FXYD1, VDR, CPT2, DRD2, IL6ST, CRYAB, RBP4, FCGR2B, RETN, ACADVL, EEF2, EPAS1, IL4, RPS6, SFTPB,
DLL1, THBD, DDX46, GSR, CAMK2B, EPO, BDNF, NPPB, PAPSS2, CCL4, ITGB2, BGN, PENK, LYZ, AVP, COQ10A, PYY, NAMPT, MT-CO1, RETNLB, AGT, PHKA1, CAPN1, ESRRA, SLC2A1,
MYOD1, PDGFB, FTO, FMOD, IAPP, RUNX1, WFIKKN2, FHL1, SLC16A1, FSTL1, F3, BGLAP, NCF2, STS, ANO5, TLR4, TNF, PLIN2, DCN, CALCA, COMP, MAPK14, NDUFC2, ATP4B, STAT5B,
TTN, ITGB3, ADIPOQ, ACTN3, FABP4, MMP9, FGB, PTX3, ENTPD1, PRKAA2, GRK2, SCD, CS, LCN2, TP53, IGFBP1, SLC6A3, EIF4EBP1, PON1, HLA-G, SHBG, PLIN3, CNTF, SLC2A4RG, GHSR,
GCG, CAST, AGER, NOS1, TBC1D4, CLDN19, IL15RA, VEGFA, ISCU, SLC5A4, ADRB2, CAT, FGF21, CCN1, EIF2B5, RCAN1, CAV3, SLC6A2, PPARGC1B, MYH2, NOS3, KIF5B, PRKAG3, PPARA, PTGS2,
SLC22A12, GYG1, AR, VCAM1, PRKAB1, NOTCH1, FCGR3A, NOTCH3, CEACAM5, BDKRB2, KCNN4, IFNG, SLC16A4, ABL1, TARDBP, SCN4A, NPR1, HDAC4, CCAR1, MT-ND5, AKT1, LEP, OGDH, PRLR, MTOR,
ICAM1, MYOG, CD14, CYBA, IRS2, CAPN2, CCN2, POMC, NOS2, MIR126, UCP3, HMOX1, CD36, GSTT1, DDX17, FOXO1, HSPA4, PDHA1, SLC6A4, ADORA1, GH1, IGF2, IGF1, KCNE2, COL18A1,
CCL5, MYC, ADRB3, SIRT1, IL6, CD40LG, LEPQTL1, SLC38A2, DDAH1, APOA1, TNNI3, SRPK2, TNFRSF11B, NCF1, NKX2-5, ABCA1, TNNT2, NR3C1, ABRA, AGTR2, GNB1L, ITGA2B, PPARGC1A, TNFSF11, COX4I1,
CTF1, ADD1, PNPLA2, NRIP1, FST, FGF2, KCNQ1, IL6R, APOE, KCNJ11, LNPEP, RYR1, DEFA3, CYBB, ESR2, ACVR2B, ACACB, HSPA1A, FAS, IL17A, JUND, CCL2, ATP2A2, ACACA, TIMP2,
NHLH2, IL1R1, SELP
